Gene set: bcar3
Organism: Homo sapiens
Source: Harmonizome dataset GeneRIF Biological Term Annotations
Set type: biological term
Association: gene-biological term associations from literature-supported statements describing functions of genes
Measurement: association by literature curation
breast cancer anti-estrogen resistance 3. Breast tumors are initially dependent on estrogens for growth and progression and can be inhibited by anti-estrogens such as tamoxifen. However, breast cancers progress to become anti-estrogen resistant. Breast cancer anti-estrogen resistance gene 3 was identified in the search for genes involved in the development of estrogen resistance. The gene encodes a component of intracellular signal transduction that causes estrogen-independent proliferation in human breast cancer cells. The protein contains a putative src homology 2 (SH2) domain, a hall mark of cellular tyrosine kinase signaling molecules, and is partly homologous to the cell division cycle protein CDC48. Multiple transcript variants encoding different isoforms have been found for this gene. [provided by RefSeq, May 2012] (NCBI Entrez Gene Database, 8412)

Genes (7):
BCAR1 BCAR3 CCND1 NEDD9 SH2D3A SH2D3C SLC2A4
